AZD6605
Homo sapiens, DGIdb

Targets (4):
- MMP12 (matrix metallopeptidase 12): inhibitor; GuideToPharmacology
- MMP13 (matrix metallopeptidase 13): inhibitor; GuideToPharmacology
- MMP2 (matrix metallopeptidase 2): inhibitor; GuideToPharmacology
- MMP9 (matrix metallopeptidase 9): inhibitor; GuideToPharmacology
